DisGeNET Gene-Disease Associations
Organism: Homo sapiens
Source: Harmonizome
Gene-disease associations sourced from curated repositories, GWAS catalogues, animal models and the scientific literature

Functionless Pituitary Neoplasm: PREB
Metastatic Non-Small Cell Carcinoma: CD274
Baker-Gordon Syndrome: SYT1
Connective Tissue Nevus, Nos: AKT1, CD34, COL3A1, ELN, LEMD3, TSC2
Immune Disorders, Nervous System: EOMES, MCAM
Chitayat Syndrome: ERF
Post-Traumatic Hydrocephalus: CCDC88C, CCND2, HYDIN, IFT122, CRPPA, SIN3A
Double Inlet Left Ventricle: CHDH, GATA4, MTHFR
Ischemic Myocardial Dysfunction: TNF
Alazami-Yuan Syndrome: TAF6
Staphylococcal Food Poisoning: SEA, SEC14L2, SFTPA1
Lactate Dehydrogenase Deficiency: KMT2B, LDHA, LDHB, TXN2
Acquired Platelet Disorder: GP6
Skin Flap Necrosis: ANGPT2, NLRP1, SOSTDC1, VPS51, XK
Autoimmune Endocrine Disease: CTLA4, TYR
Post-Tuberculous Reactive Arthritis: HLA-A
Supernumerary Structure: AR, CCR9, F11R, FOXA1, FOXA2
Abcd Syndrome: EDNRB
  An autosomal recessive disease that is characterized by albinism, black lock, cell migration disorder of the neurocytes of the gut and sensorineural deafness and has_material_basis_in a mutation in the endothelin B receptor gene (EDNRB). (Human Disease Ontology, DOID_0050600)
Qualitative Platelet Deficiency: PRKACG, THPO, VWF
Folate Malabsorption, Hereditary: FOLR1, FOLR2, SARM1, SLC46A1
Osteolytic Bone Lesion: EGR1
Multiple Sclerosis Lesion: TGFA, VEGFB, VSIR
Anisomastia: AR, INSR, TP63
Large Cell Calcifying Sertoli Cell Tumor: CYP19A1, ESR1, NR5A1, PRKAR1A, STK11
Localized Periodontitis: CRACR2A, NLRC5
Peripheral Nerve Lesion: CHAT, CNTF, CNTFR, GAL, STAT3
D-Glycericacidemia: GLYCTK
Food Poisoning: HP
Dwarfism Tall Vertebrae: CCDC8
Cryptogenic Partial Complex Epilepsy: SCN3A
